Myeloid dendritic cell, Blood
Homo sapiens, CellMarker 2.0

Cell Ontology: CL:0000782
Papers: Expression of dendritic cell markers CD11c/BDCA-1 and CD123/BDCA-2 in coronary artery disease upon activation in whole blood. Journal of immunological methods 2010 (PMID 20888334) | Sex Differences in Older Adults' Immune Responses to Seasonal Influenza Vaccination. Frontiers in immunology 2019 (PMID 30873150) | Mass Cytometry Identifies Distinct Subsets of Regulatory T Cells and Natural Killer Cells Associated With High Risk for Type 1 Diabetes. Frontiers in immunology 2019 (PMID 31130961) | Candidate Markers for Stratification and Classification in Rheumatoid Arthritis. Frontiers in immunology 2019 (PMID 31338093) | Single-cell RNA sequencing of peripheral blood mononuclear cells from acute Kawasaki disease patients. Nature communications 2021 (PMID 34521850) | CD209/CD14 + Dendritic Cells Characterization in Rheumatoid and Psoriatic Arthritis Patients: Activation, Synovial Infiltration, and Therapeutic Targeting. Frontiers in immunology 2022 (PMID 35095831)
Tissue: Blood
Condition: normal

Marker genes (21):
- CCR7 (C-C motif chemokine receptor 7): reported as CD197; company (PMID )
- HLA-DR: company (PMID ); experiment (PMID 30873150)
- ITGA4 (integrin subunit alpha 4): company (PMID )
- ITGAM (integrin subunit alpha M): company (PMID )
- F4/80: company (PMID )
- CD207 (CD207 molecule): company (PMID )
- CD83 (CD83 molecule): company (PMID )
- CD1C (CD1c molecule): reported as BDCA1; experiment (PMID 20888334, 34521850)
- MHC Class II: company (PMID )
- CD4 (CD4 molecule): company (PMID )
- CD1B (CD1b molecule): company (PMID )
- CD209 (CD209 molecule): company (PMID ); experiment (PMID 35095831)
- CD86 (CD86 molecule): company (PMID )
- PDCD1LG2 (programmed cell death 1 ligand 2): reported as CD273; company (PMID )
- LY75 (lymphocyte antigen 75): reported as CD205; company (PMID )
- NRP1 (neuropilin 1): reported as CD304; company (PMID )
- CD80 (CD80 molecule): company (PMID )
- CD1A (CD1a molecule): company (PMID )
- ITGAX (integrin subunit alpha X): company (PMID ); experiment (PMID 20888334, 31130961, 31338093)
- IL3RA (interleukin 3 receptor subunit alpha): reported as CD123; experiment (PMID 30873150)
- CD40 (CD40 molecule): company (PMID )
